Organism: Mus musculus
Source: miEAA, GO Annotations indirect mature

microRNAs (2):
mmu-miR-3082-5p, mmu-miR-665-3p

microRNA set: protein insertion into mitochondrial inner membrane from matrix (GO:0032979)
